350 min post first-cleavage Ce
Caenorhabditis elegans, WormBase development annotations

The time period encompassing the 350th minute post first cleavage at 20 Centigrade with respect to Sulston's lineage tree.

Identifier: WBls:0000461
Parent terms: is a occurrent; is a C. elegans life stage occurring during enclosing embryo; part of enclosing embryo Ce

Genes expressed at this stage: WBPaper00040986 (57):
- dsl-1 (Delta-like protein dsl-1)
- attf-4 (AT hook-containing protein attf-4)
- tbx-8 (T-box transcription factor tbx-8)
- C50F7.5 (Basic proline-rich protein)
- cep-1 (Transcription factor cep-1)
- nhr-171 (Nuclear receptor domain-containing protein)
- pal-1 (Homeobox protein pal-1)
- mab-5 (Homeobox protein mab-5)
- cnd-1 (Neurogenic differentiation factor 1)
- alr-1 (Homeobox ARX homolog alr-1)
- rbm-26 (C3H1-type domain-containing protein;RRM domain-containing protein)
- F21D5.9 (C2H2-type domain-containing protein)
- tps-2 (Alpha,alpha-trehalose-phosphate synthase;Trehalose-6-phosphate phosphatase C-terminal domain-containing protein)
- lin-32 (Protein lin-32)
- saeg-2 (Suppressor of activated egl-4 protein 2)
- unc-130 (Forkhead box protein unc-130)
- sdz-28 (BTB domain-containing protein)
- lin-39 (Homeobox protein lin-39)
- eor-1 (C2H2-type domain-containing protein;Zinc finger protein)
- elt-6 (Transcription factor elt-6)
- ges-1 (Gut esterase 1)
- gadr-1 (pseudo)
- ceh-41 (Homeobox domain-containing protein)
- ceh-6 (Homeobox protein ceh-6)
- nhr-68 (NR LBD domain-containing protein;Nuclear hormone receptor family member nhr-68)
- ttx-3 (LIM/homeobox protein ttx-3)
- C25D7.10 (TPT domain-containing protein)
- pha-4 (Defective pharyngeal development protein 4)
- lsy-27 (Zinc finger protein lsy-27)
- elt-1 (GATA-type domain-containing protein;Transcription factor elt-1)
- nhr-49 (NR LBD domain-containing protein;Nuclear hormone receptor family member nhr-49)
- ama-1 (DNA-directed RNA polymerase II subunit RPB1)
- swsn-7 (ARID domain-containing protein;SWI/SNF chromatin remodeling complex subunit swsn-7)
- die-1 (C2H2-type domain-containing protein)
- nfyb-1 (Nuclear transcription factor Y subunit nfyb-1)
- moe-3 (CCCH-type zinc finger protein moe-3)
- myrf-2 (Myelin regulatory factor homolog 2, N-terminal)
- egl-27 (Egg-laying defective protein 27;GATA-type domain-containing protein)
- fkh-4 (Forkhead box protein fkh-4)
- rad-54.L2 (Helicase ARIP4;Helicase ATP-binding domain-containing protein)
- pgp-3 (Multidrug resistance protein pgp-3)
- egl-5 (Homeobox protein egl-5)
- R144.3 (C2H2-type domain-containing protein)
- nhr-23 (Nuclear hormone receptor family member nhr-23)
- dhhc-10 (Palmitoyltransferase)
- nhr-69 (Nuclear hormone receptor family member nhr-69)
- ceh-16 (Homeobox protein engrailed-like ceh-16)
- glp-1 (glp-1/Notch intracellular domain)
- cdc-5L (Cell division cycle 5-like protein)
- zip-8 (bZIP transcription factor 8)
- mnm-2 (Zinc finger protein mnm-2)
- ceh-43 (Homeobox domain-containing protein;Homeobox protein ceh-43)
- ceh-21 (Homeobox protein ceh-21)
- lin-26 (Transcription factor lin-26)
- nhr-25 (Nuclear hormone receptor family member nhr-25)
- sup-37 (C2H2-type domain-containing protein)
- madf-10 (MADF domain-containing protein)
